Organism: Mus musculus
Source: Gene Ontology annotations
Aspect: biological process
Evidence codes: IDA direct assay; IEA electronic annotation; IMP mutant phenotype; ISO sequence orthology; ISS sequence or structural similarity

Genes annotated directly (8):
- Adm (adrenomedullin): involved in, IMP PMID:18097473
- Adora2a (adenosine A2a receptor): involved in, ISO; IEA
- Angpt1 (angiopoietin 1): acts upstream of or within, IDA PMID:10617467; IDA PMID:17562701 | involved in, IEA; ISO
- Arhgap35 (Rho GTPase activating protein 35): acts upstream of or within, IMP PMID:17562701
- Ceacam1 (CEA cell adhesion molecule 1): involved in, IMP PMID:21081647
- Fermt2 (fermitin family member 2): involved in, IMP PMID:28799653; IEA; ISO
- Pde2a (phosphodiesterase 2A, cGMP-stimulated): involved in, ISS; ISO
- Ramp2 (receptor (calcitonin) activity modifying protein 2): involved in, IMP PMID:18097473; ISO

Genes annotated directly: involved in, ISO (5):
- Akap12 (A kinase anchor protein 12)
- Amot (angiomotin)
- Nos3 (nitric oxide synthase 3, endothelial cell)
- Nr3c1 (nuclear receptor subfamily 3, group C, member 1)
- Ptprj (protein tyrosine phosphatase receptor type J)

Genes annotated directly: involved in, IEA; ISO (4):
- Cldn5 (claudin 5)
- Pde3a (phosphodiesterase 3A, cGMP inhibited)
- Slit2 (slit guidance ligand 2)
- Ddah1 (dimethylarginine dimethylaminohydrolase 1)

Further genes annotated to more specific terms (5):
Vegfa, Ifnb1, Abcc8, Sh3gl2, Apoe

GO term: negative regulation of vascular permeability
Any process that reduces the extent to which blood vessels can be pervaded by fluid.
Identifier: GO:0043116
Synonyms: down regulation of vascular permeability; down-regulation of vascular permeability; downregulation of vascular permeability
Parent terms: is a regulation of vascular permeability
Child terms with annotated genes: negative regulation of transport across blood-brain barrier (1); negative regulation of blood-brain barrier permeability (4)
